GO term: blood circulation
Species: Gallus gallus
Database: Gene Ontology annotations
Description: The flow of blood through the body of an animal, enabling the transport of nutrients to the tissues and the removal of waste products.
Identifier: GO:0008015
Parent terms: is a circulatory system process
Child terms with annotated genes: regulation of blood pressure (57); regulation of vascular permeability (16); heart contraction (46); blood vessel diameter maintenance (54)
Aspect: biological process
Evidence codes: IBA biological aspect of ancestor; IEA electronic annotation

Genes annotated directly (1):
- F5 (coagulation factor V): involved in, IBA

Genes annotated directly: involved in, IEA (4):
- EDNRB2 (endothelin receptor B subtype 2)
- EDNRA (endothelin receptor type A)
- NPR2 (natriuretic peptide receptor 2)
- EDNRB (endothelin receptor type B)

Further genes annotated to more specific terms (144):
A0A8V0Y409, A0A8V0YDX3, A0A8V0Z6Z5, A0A8V0ZHG0, A0A8V0ZHM1, A0A8V0ZUU8, A0A8V1A1B4, ACE, ACTC1, ADCY6, ADIPOQ, ADORA2B, ADRA1B, ADRA1D, ADRA2C, ADRB1, AGT, AGTR1, AGTR2, AGTRAP, ANK2, ANPEP, ATP1B1, ATP6AP2, AVPR1B,
AVPR2C, BCR, BMP6, BMPR2, CACNA1C, CACNA1D, CACNA2D1, CACNB2, CARTPT, CASQ2, CDH5, CLDN5, COL1A2, CORIN, CSRP3, DLG1, DLL1, DMD, DNM1L, DOCK4, DOCK5, DRD1, ECE1, EDN1, EDN2,
EDN3, ENPEP, F1NKG5, FBN1, FERMT2, FGB, FGG, GATA6, GCH1, GCLC, GCLM, GNA12, GNA13, GPD1L, GPR37L1, GPX1, GRK2, GSN, HRH1, HRH2, HTR1A, HTR1B, HTR1D, HTR2B, HTR7L,
ID2, ITGA4, ITGA9, ITGB1, ITGB1BP1, KCNE1, KCNE2, KCNE3, KCNE4, KCNE5, KCNH2, KCNJ2, KCNJ5, KCNJ8, KCNK3, KCNQ1, KNG1, LOC101747873, LOC121111891, LOC427799, LRP5, MYH7, MYL2, MYL3, MYL4,
NOS1, NOS2, NOS3, NPPA, OXTR, P02610, P2RX4, P2RY2, PDE3A, PKP2, PLVAP, PRCP, PREP, PTGS2, REN, RNLS, RYR2, S100A1, SCN4B, SCPEP1, SERPINF2, SGCZ, SLC2A5, SLIT2, SNTA1,
SVEP1, TBXA2R, TCAP, TJP1, TJP2, TJP3, TNNC1, TNNI2, TNNI3, TNNT2, TPM1, TRDN, TRPV4, UTS2, UTS2B, UTS2R, VEGFA, WNK1, WNK4
